REB1 (DNA-binding protein REB1)
Saccharomyces cerevisiae, UniBind robust binding sites

Method: ChIP-seq peaks with a well-placed motif match, within 500 bases of a transcription start site

Genes with a site, most supported first (584):
SNC1, GIP4, PSK1, LDS1, YBL083C, CDC27, SHP1, YBL055C, SEC17, PIN4, PSY4, EDE1, YBL044W, COR1, YBL029C-A, FMT1, RRN6, PDX3, SNR161, REB1, YBR053C, RXT2, YBR096W, SUP45, YSY6,
EXO5, ARL1, UBS1, UMP1, YBR174C, SWD3, FZO1, DTR1, YBR182C-A, YPC1, TAF5, KTR4, PYC2, PCS60, YBR223W-A, ABD1, PRP5, SRB6, SPB1, RDT1, GLK1, YCL041C, YCL042W, PDI1, NFS1,
SUF2, ADP1, ATG15, CDC50, OCA4, YCR095W-A, SHS1, GCS1, WHI4, SHR3, NOP6, NHP2, CWC2, YDL186W, PPH22, RPL41A, AIR2, PAR32, DLD1, ENT1, YDL162C, CDC9, CLB3, RPN5, NOP14,
YDL085C-A, NDE2, SNR63, BDF2, YDL071C, YET3, SIT4, MRP10, YDL032W, SLM3, ARP2, RTK1, RPT2, YNCD0006W, MED2, RCR2, EHD3, RSM10, TPI1, SNF11, BMH2, ARX1, YDR102C, SAN1, CPR1,
RPA14, ACL4, ARG82, HMO1, RVB1, HST4, UME6, MFB1, YDR220C, GTB1, COX20, HEM1, RKM4, BFR2, PFU1, YNCD0022C, PIB1, PEP7, SKP1, YHP1, PPN1, RMT2, PKH3, PUF6, URC2,
YDR521W, YDR524C-A, API2, SNA2, BNR1, POT1, RPL40A, MLP2, MET18, TAO3, KGD1, QDR2, RHO3, HOS4, YIL108W, SEC24, YNCI0004W, RPN2, ARC15, TIM44, CMI7, MPH1, AIM21, VLD1, CAN1,
GDA1, UTR4, CYC7, VMA3, IMT4, VAC8, YEL014C, UBC8, YNCE0008C, NOP16, PRP22, AFG3, SPC25, SBH2, GPA2, GCD11, ZRG8, YER034W, ARB1, PHM8, HVG1, YER039C-A, GLN3, ISD11, YNCE0014W,
RSM18, JHD1, THO1, YER067C-A, MOT2, RNR1, SBH1, YER091C-A, IES5, PUP3, RAD51, NUP157, MAM1, GDI1, BUR6, YNCE0028C, ECM32, ACT1, FRS2, YFL015C, YFL015W-A, MDJ1, BLM10, SEC4, NIC96,
YFR018C, FAB1, PRE4, RME3, PDE1, RTF1, CSE1, YGL239C, ARO8, YNCG0004W, YIP4, EMP24, RME2, GTS1, YGL182C, MND1, AIM14, YIP5, NUT1, YGL152C, FLC3, YGL140C, MET13, SNR82, SRM1,
YGL088W, snR10, MNP1, RPB9, RAD6, SDS23, SWC4, CUL3, SEC9, NMA2, MCY1, THG1, YGR025W, YGR026W, ACB1, ORM1, YGR045C, TAM41, YGR054W, SNR48, PAC10, YGR079W, MRP13, PHB1, PEX4,
PRE9, VPS62, ENP2, PTI1, YIP1, RBG2, OKP1, UBR1, PMT6, PCT1, YCH1, PHB2, NAS6, MIC26, YAP1802, MPC3, YGR266W, FOL2, HUA1, YGR269W, PXR1, ERV29, MAL13, ECM29, GOS1,
SHU1, YHR022C-A, MYO1, VMA16, VMA10, BCD1, PPE1, YHS7, SNR32, NMD3, YHR217C, CDC6, ELO1, DAS1, YJL150W, SNA3, TIM17, LSM1, CCT7, YJL107C, IRC8, MPS3, BBC1, CTK2, SUP51,
PRE3, OST1, SUI2, CYC1, CDC11, TMH11, STE18, YJR087W, GRR1, JJJ3, YJR098C, YUH1, SNR3, YKL202W, TOR2, AVT3, MRP8, SRP21, SBA1, YNCK0008W, GFA1, SRX1, CYT2, TEF4, RRP14,
SNR38, STB6, YKL063C, TOA2, NUP120, ASK1, YKL030W, PAN3, MRT4, UFD4, VPS1, PAP1, FPT1, YKR015C, YKR033C, DID2, BET3, ECM4, TRZ1, YLL066W-B, LDB18, COF1, VPS13, FRA1, RRT7,
ISA1, YEH1, PUF3, DRS1, COX17, SNR30, GIS3, HOG1, AVL9, DIP2, RRN5, GID11, YLR149C-A, STM1, RDN5-6, YLR162W, APS1, YLR171W, NMT1, PWP1, TUB4, UCC1, YLR255C, VPS63, YPT6,
SMD2, YSH1, YHC1, CDA2, IMH1, NIT3, LUG1, ATG33, YLR358C, ADE13, SEC61, DUS3, YLR402W, COX14, TUB3, GTR1, YML122C, NDI1, NUP188, SNR85, YML084W, TUB1, YML082W, ATP18, TDA9,
VPS71, SUF7, YPT7, YMR001C-A, MIX17, ERG5, STB4, SUB1, YET2, NUP116, CSM3, SPG4, SPC24, RPL15B, PKR1, EPO1, SIP5, NUP53, MIN3, SNR83, HSC82, MRPS17, GCV2, SNR11, ERG12,
FMP42, PET111, YMR265C, RSN1, GPI12, HAS1, YMR290W-A, FKS3, YNL337W, YNL338W, RPD3, KRI1, RPL18B, MRPL10, HCH1, PRM1, ERG24, BNI1, POL2, YIF1, SLA2, SUI1, CSL4, YNL228W, URE2,
SNR19, POP1, YNL198C, GCR2, WHI3, UBP10, PSD1, CBK1, IGO1, SPC98, NAF1, DCP2, RPC19, YNL114C, CYB5, MET4, NST1, RHO2, NIS1, TPM1, IMP4, AQR1, ALG11, SFB2, ASI3,
PHO91, TIM23, ZRG17, MRX15, YOL166W-A, CDC33, VPS68, SHR5, SPE2, SNR81, DIS3, HTZ1, SFM1, AHC1, YOR024W, HST3, IRC23, RAT1, YOR072W-B, SGO1, SUF11, UFE1, SKI7, RTS2, CMR2,
ARF3, RAS1, RPT5, PFY1, ADE2, SPP2, SMP3, MRPL23, RPB2, PUP1, PET123, LIP5, MCA1, BFR1, YOR199W, YOR200W, DSC3, SNR35, HES1, ENV9, YTM1, SNR8, RIM20, CAF20, RRP36,
MBF1, YOR318C, HSH49, FRT1, MYO2, KRE5, CIN1, SOG2, PRT1, DIM1, CUB1, YPL261C, YPL250W-A, SUI3, FAS2, CHP1, NIP7, PUS1, HRR25, YPL205C, PGC1, NAB3, CTI6, TCO89, CBC2,
DAP1, MRX4, MEX67, BEM4, KIP2, RRD2, YPL152W-A, NAN1, HHO1, VPS30, MEI5, HOS3, ATP4, GCR1, LGE1, EGD1, CCL1, APL4, VMA13, PUF2, RPL43A, SEC8, ISA2, TKL1, YPR074W-A,
TEF1, YPR099C, SNT309, SPN1, TOM5, NOC4, SNR45, SEC23, SMX3
